# Bietti crystalline corneoretinal dystrophy

Organism: Caenorhabditis elegans
Source: Alliance of Genome Resources disease annotations
Evidence codes: IEA electronic annotation; IMP mutant phenotype

A retinal degeneration that is characterized by crystals in the cornea, shiny deposits on the retina and progressive atrophy of the retina, choriocapillaris and choroid, has material basis in autosomal recessive inheritance of homozygous or compound heterozygous mutation in the CYP4V2 gene on chromosome 4q35.

Associated genes (7):
- cyp-31A2 (CYtochrome P450 family): implicated, IMP (tm2711) PMID:19368796 | implicated via orthology, IEA based on CYP4V2 (Hsa), Cyp4v3 (Mmu)
- cyp-31A3 (CYtochrome P450 family): implicated, IMP (tm3224) PMID:19368796 | implicated via orthology, IEA based on CYP4V2 (Hsa), Cyp4v3 (Mmu)
- cyp-31A5 (CYtochrome P450 family): implicated via orthology, IEA based on CYP4V2 (Hsa), Cyp4v3 (Mmu)
- cyp-32A1 (Cytochrome P450): implicated via orthology, IEA based on CYP4V2 (Hsa), Cyp4v3 (Mmu)
- cyp-37A1 (CYtochrome P450 family): implicated via orthology, IEA based on CYP4V2 (Hsa)
- cyp-37B1 (Cytochrome P450): implicated via orthology, IEA based on CYP4V2 (Hsa), Cyp4v3 (Mmu)
- cyp-42A1 (Cytochrome P450 4V2): implicated via orthology, IEA based on CYP4V2 (Hsa), Cyp4v3 (Mmu)

Identifier: DOID:0050664
Synonyms: BCD; Bietti's crystalline corneoretinal dystrophy; Bietti's crystalline dystrophy; Bietti Crystalline Dystrophy; Bietti Crystalline Retinopathy; Bietti tapetoretinal degeneration with marginal corneal dystrophy
Parent terms: is a corneal dystrophy; is a retinal disease; is a retinal degeneration
